SK-MEL-1
Homo sapiens, Harmonizome dataset Klijn et al., Nat. Biotechnol., 2015 Cell Line Gene Expression Profiles

Set type: cell line
Association: gene-cell line associations by differential expression of gene across cell lines
Measurement: gene expression by RNA-seq

High expression (1009):
QDPR, TBC1D14, TUBA8, NSG1, CDKAL1, RNF4, DSTYK, LOC100129931, RELL1, PYROXD2, KANK1, RAN, LCORL, SFSWAP, FAM193A, PACSIN2, ZNF106, HTT, MIMS1, RGS12, HAUS3, FN3K, CTSB, TLNRD1, STX2,
ADD1, FAM222B, PDS5A, NCAPG, TMCC2, ASPNAT, NICOL1, PTGR3, FAM114A1, SLC25A4, WFS1, NBL1, ANKRD39, SLAIN2, NPAS1, CREBL2, PEX26, GUF1, MICOS10-NBL1, SLC9A3-OT1, NDUFA9, GYG2, ETV5, B4GALT5, ATP5MC3,
GDF15, BMPR2, UQCRC1, SMIM3, BORCS5, ZBTB49, SNRNP35, ACO2, MYO10, MBD6, LAP3, SPRY4, GNPDA2, KDM5A, WDR1, RAB5C, METTL9, CIT, AARS2, FERRY3, STX18, SH3TC1, CHST11, SLC9A3, CC2D2A,
MYO5A, CDK5R1, FBXL5, SLC35B4, MIR1178, CDYL, RAB28, EP400, PIP4K2C, PCSK6, WNK1, ADGRA3, NDUFA8, ZBED11, NAP1L4, LDLRAD3, FOXM1, ZCCHC4, DAB2IP, LOC100507424, TIGAR, CHCHD6, SEC14L1P1, ZNF622, ADIPOR2,
ARHGEF3, STIM2, SNX10, WDSUB1, C2orf69, CAPS, ZC3H12C, VPS26C, SPAG5, POLR3H, SLC1A5, LIF, ETV4, DIPK1B, KCNIP4, RAB6B, CILK1, ERC1, DCTN2, RAB27A, VARS2, MREG, SEC14L1, COPRS, EEF1AKMT3,
COX6A1, LRPAP1, RFC5, TBC1D7, CPEB2, PRR4, TMEM129, MIMS2, LETM1, KIAA0232, SEMA6B, TACC3, RNF10, MPHOSPH9, RNF157-AS1, BCAS3, MSRB2, GAK, TSFM, GMPR, DCAF16, APOO, DIRAS1, RAD51AP1, ATP5ME,
ANKH, NFATC2, RFC1, UBE2K, NDUFAF8, PTPN3, COL11A2, NAV2, SRSF9, CS, SPSB1, FZD7, TBC1D1, ALDH1A3, RNF157, POLR2F, ZC3H13, CTDSP2, INPP5F, MYO1D, TBC1D10A, BAIAP2L2, SNX30, ABHD2, CDK4,
JMJD6, RHOQ, GAB2, ATP9A, FAM184B, FBXO44, TTC23L, MC1R, NDUFA6, PRH1-PRR4, HSDL1, OS9, WDFY1, RGS9BP, PACRGL, PIP4P2, CHAF1B, TMEM128, TLR6, IL17RD, CENPM, IL12RB2, ATP13A2, ATOX1, SLC30A9,
CHN2, FBXO7, TMEM268, MIR3911, SIK2, TEX2, TMEM201, NDE1, ACOX3, RAB3A, KRT10-AS1, RAB35, AMBRA1, AFAP1, ARHGDIA, ADCK2, MAPKBP1, MCOLN1, NELFA, SCARB1, MGAT5, SDCBP, ESYT2, SPIRE1, SLC23A2,
TRPV2, TULP3, NDUFS3, TAPT1, STXBP1, VAT1, AP1B1, SLC7A8, MFGE8, MSANTD4, ATP6V0A1, RALY, MIR943, NOC4L, DYRK4, MDH1, UQCR10, KLHL5, FAAP24, CDC16, ADCY9, PRKAR1A, SH3BP4, RILPL1, SOAT1,
SAT1, ACP7, PTTG1, ATP5PF, PLCG1, MARCHF9, CYTH3, MFSD12, NTAN1, SLBP, SEMA4C, NIPA1, HEY1, RETREG3, CAPS2, IDH3A, ATP10D, IMPA1, RAB38, ANKS1A, FMN1, SPAG5-AS1, TMEM33, GRK4, TSHZ1,
HIP1R, CMTM7, RNF14, GPRC5B, ANGPT2, MON2, ACADS, LOC341056, CHCHD10, SEPSECS-DT, PHLDA1, TSPAN14, RHNO1, VPS11, DPH3P1, VEGFB, NDUFA11, DYNLRB1, SSH1, ADGRG2, CNNM3, LOC100129361, SLF2, TAS2R68P, CERK,
SLX9, BRIP1, SPPL3, APOC1, ANKRD54, LPXN, MITF, COL9A3, SLC15A4, B4GALT6, DHX15, LOC100131262, ATP6V0E2, CAPN3, UGCG, LRGUK, DYNLL1, MAPDA, DBI, RAD51C, SNX9, ZMAT3, ACP5, FABP3, AMZ2,
TNIP2, RANBP3, TEKTIP1, AGAP2-AS1, C22orf15, SPATA2, MLEC, ATP6V1E1, ITGA10, PINX1, BLTP2, TP53INP2, BTG3, OGFOD3, TM4SF19, LHFPL2, CD302, TSPAN31, TFPT, APOE, SH2B3, MTCH2, CLCN7, CYP27A1, NACC2,
GTF2IRD2P1, CYB5R3, METTL1, TM4SF19-DYNLT2B, CTBP1, SBF1, EPB41L4A, TTC3, SDC3, SLC25A12, NPIPB4, PDHA1, CCDC77, COX5A, LOH12CR2, ARNT2, CITED1, PRPSAP1, NDUFB3, SLC12A7, MEX3C, OCIAD1, LRRN4CL, GSN, ARHGAP42,
SAMM50, APBB1, CABLES1, GLIPR1L1, ADGRG1, ST3GAL4, MBP, SRC, VMA12, ARFGAP3, ATP6V0C, TBC1D16, LOC646778, MLANA, COMMD8, PLEKHO2, MED9, FRYL, AP3D1, LOC100506746, MLX, DNAJA4, ANAPC4, GNG7, GPAT4,
E2F1, TRAF1, PDK2, C1orf216, LNPK, UNK, CEP131, ST13, PFKFB3, ARSB, TAOK3, GRK6, SNTB1, STAM2, CDKN2D, G3BP1, TRIB1, PDK3, TYRO3, RTF2, CBR3, ATP6V1C1, UBE2MP1, PITRM1, TCN2,
NUSAP1, TRIB2, FARP1, GRPEL1, SELENON, FBXW5, MORC3, SMPD1, RRM2B, TTYH2, CD63, USF2, NFKBIE, LRP4-AS1, SPAG9, CCDC47, PARD6G, TMEM151B, SPON2, NATD1, PRKD3, TRMT44, GPM6B, RETREG1, GNA13,
TUBB4A, FCER1G, NMT1, GATC, SEC16A, ZNF697, PARVB, MTUS1, LRRC45, TIPE1, DHRS13, PCGF3, PSEN2, LGALS3, TGFBRAP1, ANKRD53, ATP1A1-AS1, LOC100130357, UBL3, CTHRC1, SPC25, PPP1R37, SNTA1, LRRC8C, COX8A,
BLVRA, CTBP1-AS, PLXNA2, UAP1L1, ZNF441, LINC00294, NDUFS1, IL16, MLLT1, KBTBD4, NAGA, CLPTM1, NDRG3, APOLD1, C21orf91, NKD1, NUP50, NT5C3B, LRP4, HDAC4, PIGH, RDH13, SLC25A17, LONRF1, PRR34-AS1,
PFKM, PARP11, IGSF8, CCDC149, TANGO2, NCAPG2, ARSG, BAIAP2-DT, VDAC1, MCRIP1, ACVR1C, PMM1, ABCA5, ASAH1, DLX1, CHP1, SYNGR1, CYP2U1, MAD2L2, GOT1, TAS2R14, CTNNBIP1, PRXL2A, WDR19, ATP5F1D,
TERT, KANSL3, GNPTAB, FLJ37201, PITRM1-AS1, MCUR1, TTLL1, SLC27A1, TMEM161B, WBP2, MAFF, RAG2, TIMP2, NCAPH2, TANC1, KGD4, HOMER2, UBE4B, PMEL, CD81, TINCR, NCK2, HMG20B, ATP5F1B, VPS18,
ZFYVE16, RRAGD, ZNF827, EOGT, MAD2L1BP, PHB1, CMC2, PSME3, RNFT1, SASH1, ZCCHC14, ARMH4, ZNF704, CCND1, BCL2A1, CNIH3, HPS4, MOSMO, ATP5F1EP2, TIMM50, LRP12, BOD1L1, COPS8, LOXL4, CISD1,
MEF2A, STX7, ZDHHC23, EIF3L, ATP23, MAP2K5, CD99, FASTKD1, GCAT, C17orf58, DHX33, UBAC1, FNIP2, KRR1, PRR34, BACE2, SLC5A3, RANBP10, TEF, MAP3K15, ZFP91, LUZP6, MTPN, ARF2P, TSPAN33,
GOLGA7B, MSH3, FAH, DCHS1, AKAP19, DEPDC5, KCTD7, TMEM120A, AP2S1, NSD2, WASL, COX7B, ATG4D, SDHB, BRME1, NIPA2, DIP2C, UQCR11, EDF1, ZNF805, ADARB1, MAP1LC3B2, YY2, ALG9, SBNO1,
PTPRG-AS1, FAM171B, DTYMK, KIF3B, EPS15L1, ANKRD44, TP53I13, RAB11FIP4, TMEM164, TIRAP, A4GALT, CTSD, RGS10, RNMT, PSMD8, SHC4, ACOT7, CCNG1, GRB10, PHACTR1, GPD2, TRPV4, TMEM232, HABP4, LONRF3,
TDRD7, COX20, MACIR, SYNM, RENBP, TCF7, MIR4700, SNHG16, RAB34, TMEM229B, FRMD5, CACNB4, MIF, KRAS, SLC26A4, ZFYVE1, CD79A, NLK, MTERF1, KCNN4, SERPINF1, PPP2R5D, PI4K2B, FAXDC2, MIF-AS1,
MAP3K3, SNX1, PTCHD3P1, TRIAP1, PRELID2, RNF144A, LCLAT1, RADX, TBCD, PSMD11, KAT2B, LOC728715, ASXL1, ADRM1, SYNJ1, UTP18, NINJ1, EFCAB5, NSMF, OSBPL1A, GREB1, FAM174C, CDC27, C21orf91-OT1, PAFAH1B2,
TNRC6B, APOBEC3C, PGPEP1, FITM2, KANSL1-AS1, RALGAPB, GPNMB, TUBG1, MRPL12, CCDC34, NDUFB9, LOC100506844, MT-TK, ERCC1, PRR5, STARD5, STAG3L3, ATP1A1, MSX1, GPR3, OSBPL8, MAPK1, HROB, TNFRSF14, LITAF,
ZNF853, KIF3A, FBXL14, MADD, OSER1-DT, GLCE, MICALL1, MIR635, PGAP6, SLC16A6, MIA-RAB4B, INSIG2, FAM222A, RCN2, LYST, TADA2B, XTBD1, PIM3, SECISBP2L, TBC1D19, MYH11, TM7SF3, RUNDC3B, RAPGEF4, IFTAP,
RERE, ZNRF3, BBS5, PTTG1IP, EGF, CHCHD3, CSTF1, PER3, PCYT2, ST3GAL5, SCARF2, TCFL5, DUSP4, CENPU, CNBD2, NIN, ACSBG1, FAM168B, LENG1, GET1, FRG1BP, APC, C19orf12, RAB3IL1, FAM89A,
IGSF3, FOXRED2, MGST3, PTPRJ, NR1D1, GALNT11, PGCKA1, PHLDA2, ICA1L, NRGN, TMEM17, CPQ, CKMT2, LOC100506679, PCDHGC3, SLC67A1-AS, LMBR1, GIT1, MRPL41, CBR3-AS1, TRAK2, MIEF1, SBF2-AS1, JADE2, PPFIBP2,
C1orf21, UNC119B, TXN2, GNAL, RNF185, MAGOHB, ENO2, MAGI2, VEZF1, RABL6, NTAQ1, DDB2, PPP1R3D, FBXO3, KAZN, LYAR, DHRS7B, B3GNT7, HK1, ATP5F1E, MFN2, EDARADD, CCT2, CDK2AP1, DOCK7,
VPS13D, PI4KA, SPRY2, PTGFRN, GPATCH11, RAB7A, CIB2, POLDIP3, PLEKHB2, UBE2M, SNAI1, DLX2, FOXK2, TEAD4, RPS6KA3, SMIM20, MECP2, DOT1L, BLOC1S4, DCPS, SFXN3, HSP90AB2P, ZCWPW2, MRPL44, GPX4,
GSS, TAB3, ALAS1, MIR4737, MICOS10, ABCG5, PHLDA3, CDKN1A, DPH6-DT, CLCN3, TEX264, CNP, EMILIN1, ZFYVE27, DPP7, DNAJC28, C1QL3, HIGD2A, CCDC148, PLEKHM1, CABLES2, ATP6V1F, TOMM34, SLC25A5, COLEC11,
CTSF, ELOVL7, TFCP2L1, LDLRAD4, HEMK2, SRRD, LOC100508782, THBS2, BBS9, AMZ2P1, COASY, MAEA, ITPKA, TMEM209, SLMO2-ATP5E, RDM1, RPS27L, SNAP29, CADM4, SLC7A5P1, MCC, GGA1, FGD5, SPAG16, MRPL27,
EIF1, ZNF555, RAD52, ANKRD28, POLR3G, PGM2, PELI3, BCL2L13, PDXP, CRTAP, LOC100335030, GPD1L, PEBP1, EFL1, TMEM9B, MIR1182, ANO7, DNAJC5, GSTO1, ZBTB33, APBB2, CBR4, CPNE5, AURKA, ACVR1,
GPRIN1, FNTB, SERINC5, FAM8A1, BAG6, NPR1, SVIP, CD22, AP1S2, THEM4, ITGA9, TDRD3, EGR2, TEFM, ABCD1, HMGXB4, OSBPL6, KREMEN1, RILPL2, BST1, MIRLET7BHG, DHFR, ACSL1, BAHCC1, NDUFA1,
DYNC2I1, B3GLCT, RRP8, LIG3, LRRC37BP1, VMAC, PSMA7, DNAJC18, CLTC, PLEKHF1, SLIRP-OT1, CDK17, NF1, HLA-F-AS1, ITPKB, PIKFYVE, PMS2P4, RASA3, COQ5, MCM5, ZNF197, BICDL1, PTCH1, MIR4723, TTC39C,
DNM1P35, PLEKHH2, SNORC, LRRC23, INPP4B, PCDHGA1, ATP5PD, ATP5PO, TMEM131, TNFSF12, PCDHGA8, RNF34, OPN1SW, PCDHGA5, CYB5R2, PCDHGC4, DERA, ABR, MTFP1, ZBED1, MAN2B1, PCDHGB6, PCDHGA6, MIR4695, USP6NL,
C12orf43, PCDHGA9, PIN4P1, DGKQ, ABCB9, CRYL1, WDTC1, PCDHGB3, PCDHGB4

Low expression (581):
MARK3, IL11RA, DDX24, LOC100507501, YY1, GOLGA5, VESTAR, BTBD7, CCNK, MTA1, ADPRHL1, DICER1, ZC3H11A, AP4S1, NSUN4, ZNF837, ERMAP, BAG5, ATF6B, SLC50A1, ANKRD13C-DT, PPP4R3A, METTL25B, H2BC5, MCL1,
RPRD1A, CPSF2, TRERF1, PPP2R5C, GPC2, LOC100129534, LOC100506753, SNORD2, PHYKPL, PAPOLA, MYL6, ATXN3, ZC3H14, NUP37, PPHLN1, PLD3, SRPRB, PACS2, WDR20, CCDC142, MIR4728, WDR25, RCOR1, XRCC3, TRIP11,
CATSPER3, STAC3, SDCBP2-AS1, ANAPC7, ADAM8, NAA25, TDP1, SCNN1D, SRSF5, WASHC4, LRRC69, TECPR2, SETD3, TRAFD1, IRAK4, GABPB2, BRAP, METTL22, TRMT61A, PMS2P9, LOC653712, ZNF251, GLRX5, GEMIN2, ZNF839,
DNAAF10, LTA4H, LAGE3P1, SART3, ZBED6, BRF1, TOR1A, PUS7L, TSC2, SNORA63, POLR3B, GPT, PRSS36, CDK10, MYO15B, SNHG10, PMF1-BGLAP, DLK2, ISY1, CALCOCO1, WTAP, TSACC, MAPKAPK5, ODAD3, ADAMTS13,
DLG5-AS1, IZUMO4, TATDN1, SNORA48, TMEM198B, EIF5, METAP2, ZNF740, WDR73, NIPSNAP3A, NPIPA5, FAAH, TSTD3P, PMF1, WARS1, H2AC6, HDGF, SNORA4, RABL3, ISY1-RAB43, LOC100147773, LOC653160, KTN1-AS1, FAM227A, FBRSL1,
C4A, TAF12, SNORA33, RPLP0P2, VWA5B2, ZZZ3, TMEM39A, LOC100506518, SGF29, SYMPK, LOC124685, ARMC8, ZCRB1, ITPA, SNORA51, LOC100289511, GRIN2C, LTC4S, EVI5L, DUSP11, ANKLE2, ARHGAP27P1, FBXL12, CNNM3-DT, TPCN1,
ANAPC2, ZNF133, IFI27L1, HYAL3, USF1, RPP25L, SYNCRIP, FSAF1, COA8, LOC100128288, EXOC3L1, MAN1B1-DT, CINP, CATSPERG, TRIM17, SAXO4, RBM8A, NSUN2, FAM120AOS, ZNF391, AK8, KSR1, FLJ13224, ARHGEF39, SIVA1,
LOC100132731, FOXO6, ZRANB3, NFYB, STX1B, CLBA1, APOM, ZBTB5, ZC3H12B, NPFF, MIR4258, SDCBP2, LY6G5C, VRK1, JUN, GGN, RAB21, PCED1A, FAM86HP, TNXB, SPATA17, SCNM1, SNORD101, TEDC1, TNFAIP8L2-SCNM1,
FSCN2, SP140, NICN1, ALPK3, DDX28, NUCKS1, KIF28P, MAPKAPK5-AS1, ATP6V1G2-DDX39B, TAF2, KLHDC1, TBCK, DDX39B, UBAP1, PSMF1, PRKAB2, ZNF76, RESF1, APMAP, KPNA4, ALG1L1P, WDR27, PIGZ, GALT, CDNF,
RLIG1, CDC37L1, CPSF1, DNAH1, MMP19, UFSP1, CSAD, HCG27, FANCG, SIAH2, C12orf75, PLEKHA8P1, SMIM5, COL1A1, PWP1, PSMC1, USP30-AS1, BMP8A, HELZ2, SNORD78, HSP90AA1, PHKG1, CHTOP, LOC100505666, CDCA4,
SEZ6L2, MZF1, SNORA66, SKIL, PODXL, PIAS3, IL20RB, DRC9, SNX5, KLC1, DHRS4, LINC00342, SDR39U1, SEC23B, CKS1B, LOC100131691, LRRC27, NAA80, SNHG5, MIR4793, CLK2, MMP25, SLC10A3, TMEM79, PPP4R3B,
CCDC17, YY1AP1, RUFY1, NECTIN1, ISG20L2, LOC100130331, FUBP1, GNG13, LYG1, CDC50A, LOC100287497, LOC100288162, VHL, NXT1, LOC100131564, BNIPL, THBS3, GINS1, SETDB1, UNC5CL, ASF1A, CPT1C, ATAD2B, NSFL1C, SRCIN1,
OBSCN, NPTXR, LOC100130428, CTAGE7P, P4HTM, USP43, LOC642852, GSKIP, DBT, DHRS4L2, CCT3, PHKG2, RARS2, VEZT, CILP2, SPPL2B, ZBTB11-AS1, B4GALT1, ILF2, DDX11, ICE1, PPP1CB, AKT1, MPI, PNISR,
FBXO24, SERP1, ANO6, NSUN5P2, AMHR2, INF2, FBXO36, GOPC, ZNF280C, MAVS, ERBB2, QTRT1, ZNF268, GCNA, ACADVL, ANKRD10, TMED6, SLC38A9, GLI4, BICD1, SNORD21, TMEM254-AS1, GON7, MUTYH, TSPYL1,
SPATA7, XRN2, CLCF1, LHPP, RUVBL1, IRAG1, THUMPD1, METTL27, NOP56, HAUS5, RPL10, SENP6, VPS9D1-AS1, ZCCHC7, CCDC18, DNAAF3, RAP1GAP2, H2BC12, CDRT4, ADK, LOC100134822, PPP1CC, ADCK5, RPL12, C4B_2,
MIR4315-1, FNTA, TMC2, TMEM203, LINC00933, GOLGA3, PRKCI, SNORA16A, PPP1R27, ZMIZ2, ORC3, MEGF6, DPY30, PPP1R15B, CAMK2G, FAM120A2P, SMU1, TTLL3, LATS1, ACAD11, PRPSAP2, AGAP5, BTBD2, CD46, DRC8,
RPIA, ALDH18A1, GXYLT1, ZNF84, GSE1, SNORD32A, VPS9D1, MAP3K7, LSM6, PAPOLG, LOC100507437, AGAP6, UBE3B, TRAF3, TMEM44-AS1, LOC100507419, H2AC11, SCFD1, NRDE2, SGPP2, WDR75, DMPK, C4B, DCST1, NIPSNAP1,
BEND3P3, ASTE1, STOML2, TNK1, TAPBPL, CDV3, LEMD3, LPCAT1, WHR1, LOC100128653, IL11, PBLD, ZNHIT2, DRC12, TMEM45B, OAZ3, LOC153684, NRSN2-AS1, RC3H2, TOGARAM2, EFCAB11, SPRED3, MRPS35, SLC29A3, RNF7,
CHMP1B, RAP1B, MOGS, MIER3, MFSD8, DCDC2B, LOC100506014, H3C10, CRTC1, TUBE1, THOC1, PTK6, ZNF488, CAND1, MYH15, GLIDR, GNMT, SYCE2, LRRC17, CIZ1, LOC100133315, AKIRIN2, MXD1, CLMB, HYAL1,
RSPH3, SRSF10, ATG2B, PRPF3, CFAP57, PIPSL, NUP107, PPIL4, LOC100507670, PPT1, TSNAXIP1, ZCWPW1, UQCC1, SNX32, TBC1D10C, RPL6, E4F1, ATG4B, MAPK8, SNORD110, PROSER3, DDX3X, GPC1, SNIP1, SPTLC1,
YTHDC1, LOC100130157, TNFRSF25, LOC100133331, LPCAT4, SRD5A1, ZNF140, GRIK5, LOC731605, SURF6, IQANK1, RNF41, MIR4690, ATRAID, MAP4K1, B9D1, SNORD14E, NCK1, APH1A, TET3, ADAR, NEK9, TSC22D1-AS1, ALDH2, TMEM43,
AIG1, PADI2, CARD10, NBEAL2, ADAM17, LOC100132287, PIP5KL1, GPBP1L1, ODF2, WFIKKN1, CAD, SMC6, HACD2, KAT8, SNORD86, DIABLO, LOC100093631, LINC00174, AOX2P, NRBP2, TRMT10B, ZNF644, ADGRG4, GTF2I, LOC100508329,
SAMD12, AURKC, S100A4, ZNF296, TTC12, TMEM39B, GLS2, DNHD1, SSR2, UBFD1, PAK2, MR1, ASH1L-AS1, RPS12, BCDIN3D-AS1, SNORD58A, CRNKL1, UBAP2, KLHL26, EME2, HNRNPC, TMSB4X, COPB2, SCAND2P, FOXJ3,
MCM9, OGT, TDG, RECQL5, DRP2, PGAM5
